Organism: Mus musculus
Source: Alliance of Genome Resources curated wild-type expression
Aspect: anatomical structure

Genes expressed here (29):
- Inka1 (inka box actin regulator 1): (TS17, RNA in situ) PMID:26746790; (TS15, RNA in situ) PMID:26746790
- Daam1 (dishevelled associated activator of morphogenesis 1): (TS17, RNA in situ) PMID:15533824; (TS15, RNA in situ) PMID:15533824
- Nrp2 (neuropilin 2): (TS14, RNA in situ) PMID:17443771
- Ednra (endothelin receptor type A): (TS15, RNA in situ) PMID:9449664
- Hand1 (heart and neural crest derivatives expressed 1): (TS16, RNA in situ) PMID:9671575
- Cxcl12 (C-X-C motif chemokine ligand 12): (TS18, RNA in situ) PMID:32319178; (TS17, RNA in situ) PMID:32319178; 1 more
- Hoxb2 (homeobox B2): (TS15, RNA in situ) PMID:11532923; (TS15, RNA in situ) PMID:1685117; 1 more
- Bmp4 (bone morphogenetic protein 4): (TS17, knock-in reporter) PMID:16517216
- Sox9 (SRY (sex determining region Y)-box 9): (TS19, RNA in situ) PMID:32319178; (TS17, RNA in situ) PMID:32319178; 1 more
- Wnt5a (WNT family member 5A): (TS17, RNA in situ) PMID:2279700; (TS15, RNA in situ) PMID:2279700
- Tfap2a (transcription factor AP-2, alpha): (TS17, RNA in situ) PMID:26746790; (TS17, RNA in situ) PMID:32319178; 6 more
- Dlx2 (distal-less homeobox 2): (TS15, RNA in situ) PMID:10625532; (TS13, RNA in situ) PMID:9111364; 1 more
- Dusp6 (dual specificity phosphatase 6): (TS18, RNA in situ) PMID:18058922; (TS17, RNA in situ) PMID:18058922
- Pax3 (paired box 3): (TS17, RNA in situ) PMID:2022185
- Erbb3 (erb-b2 receptor tyrosine kinase 3): (TS15, RNA in situ) PMID:25038043
- Hoxa2 (homeobox A2): (TS15, RNA in situ) PMID:15652707; (TS15, RNA in situ) PMID:11532923; 4 more
- Pbx1 (pre B cell leukemia homeobox 1): (TS18, immunohistochemistry) PMID:11566859
- Twist1 (twist basic helix-loop-helix transcription factor 1): (TS16, RNA in situ) PMID:32984348; (TS15, RNA in situ) PMID:11532923
- Tfap2c (transcription factor AP-2, gamma): (TS15, RNA in situ) PMID:8808408
- Grk2 (G protein-coupled receptor kinase 2): (TS15, RNA in situ) PMID:11044616
- Crabp1 (cellular retinoic acid binding protein I): (TS15, RNA in situ) PMID:26284287; (TS15, RNA in situ) PMID:12223417; 10 more
- Msx1 (msh homeobox 1): (TS18, RNA in situ) PMID:1358591
- Sox10 (SRY (sex determining region Y)-box 10): (TS14, RNA in situ) PMID:14651926; (TS14, RNA in situ) PMID:12086465; 3 more
- Hoxb1 (homeobox B1): (TS13, RNA in situ) PMID:1983472; (TS15, RNA in situ) PMID:1983472
- Snai1 (snail family zinc finger 1): (TS13, RNA in situ) PMID:10654602
- Traf4 (TNF receptor associated factor 4): (TS17, RNA in situ) PMID:9507120
- Msx2 (msh homeobox 2): (TS18, RNA in situ) PMID:1358591; (TS15, RNA in situ) PMID:1358591
- Tes (testin LIM domain protein): (TS13, knock-in reporter) PMID:17937400
- Foxo1 (forkhead box O1): (TS13, knock-in reporter) PMID:21397048

Structure: 2nd branchial arch mesenchyme derived from neural crest
Identifier: EMAPA:16281
Parent terms: is a branchial arch mesenchyme derived from neural crest; part of 2nd branchial arch mesenchyme
